Organism: Homo sapiens
Source: Gene Ontology annotations
Aspect: biological process
Evidence codes: IBA biological aspect of ancestor; IDA direct assay; IEA electronic annotation; IMP mutant phenotype; NAS non-traceable author statement

Genes annotated directly (24):
- ATP6AP1 (ATPase H+ transporting accessory protein 1): involved in, NAS PMID:32001091; NAS PMID:33065002
- ATP6AP2 (ATPase H+ transporting accessory protein 2): involved in, NAS PMID:32001091; IMP PMID:32276428; NAS PMID:33065002
- ATP6V0A1 (ATPase H+ transporting V0 subunit a1): involved in, NAS PMID:33065002
- ATP6V0B (ATPase H+ transporting V0 subunit b): involved in, NAS PMID:32001091; NAS PMID:33065002
- ATP6V0C (ATPase H+ transporting V0 subunit c): involved in, NAS PMID:32001091; NAS PMID:33065002
- ATP6V1A (ATPase H+ transporting V1 subunit A): involved in, NAS PMID:32001091; NAS PMID:33065002
- ATP6V1D (ATPase H+ transporting V1 subunit D): involved in, NAS PMID:32001091; NAS PMID:33065002
- ATP6V1F (ATPase H+ transporting V1 subunit F): involved in, NAS PMID:32001091; NAS PMID:33065002
- ATP6V1H (ATPase H+ transporting V1 subunit H): involved in, NAS PMID:32001091; NAS PMID:33065002; IBA
- CLN3 (CLN3 lysosomal/endosomal transmembrane protein, battenin): involved in, IMP PMID:11722572
- CLN5 (CLN5 lysosomal BMP synthase): involved in, IMP PMID:11722572
- CLN6 (CLN6 transmembrane ER protein): involved in, IMP PMID:11722572; IBA
- CREG1 (cellular repressor of E1A stimulated genes 1): acts upstream of or within, IMP PMID:33966596
- GRN (granulin precursor): involved in, IMP PMID:28073925
- LAMP1 (lysosome associated membrane protein 1): involved in, IDA PMID:37390818; IEA
- LAMP2 (lysosome associated membrane protein 2): involved in, IDA PMID:37390818; IEA
- PPT1 (palmitoyl-protein thioesterase 1): involved in, IMP PMID:11722572
- RNASEK (ribonuclease K): involved in, NAS PMID:32001091; NAS PMID:33065002
- SNAPIN (SNAP associated protein): involved in, IBA
- TCIRG1 (T cell immune regulator 1, ATPase H+ transporting V0 subunit a3): involved in, NAS PMID:32001091
- TMEM9 (transmembrane protein 9): involved in, IDA PMID:30374053
- VMA12 (vacuolar ATPase assembly factor VMA12): involved in, IMP PMID:28296633
- VMA21 (vacuolar ATPase assembly factor VMA21): involved in, IMP PMID:25644398
- VMA22 (vacuolar ATPase assembly factor VMA22): involved in, IMP PMID:28296633

Complexes and other annotated entities (2):
- Vacuolar proton translocating ATPase complex, ATP6V0A1 variant: involved in, NAS PMID:33065002
- Vacuolar proton translocating ATPase complex, ATP6V0A3 variant: involved in, NAS PMID:32001091

GO term: lysosomal lumen acidification
Any process that reduces the pH of the lysosomal lumen, corresponding to an increase in hydrogen ion concentration.
Identifier: GO:0007042
Synonyms: lysosome pH reduction
Parent terms: is a vacuolar acidification
